GO term: mitotic sister chromatid cohesion, centromeric
Species: Schizosaccharomyces pombe
Database: Gene Ontology annotations
Description: The cell cycle process in which centromeres of sister chromatids are joined during mitosis.
Identifier: GO:0071962
Synonyms: centromeric mitotic sister chromatin cohesion; mitotic sister chromatid cohesion at centromere; sister chromatid cohesion at centromere at mitosis
Parent terms: is a mitotic sister chromatid cohesion; is a centromeric sister chromatid cohesion
Aspect: biological process
Evidence codes: IBA biological aspect of ancestor; IMP mutant phenotype

Genes annotated directly (3):
- psc3 (mitotic cohesin complex non-SMC subunit Psc3): involved in, IMP PMID:12750522
- sgo2 (shugoshin Sgo2): involved in, IBA
- swi6 (heterochromatin (HP1) family chromodomain protein Swi6): involved in, IMP PMID:31000521
